# Otx2 (orthodenticle homeobox 2) (part 2 of 4)

Organism: Mus musculus
Source: TFLink, small- and large-scale evidence

Targets, continued:
E2f8 E4f1 Eaf1 Eaf2 Eapp Ear10 Ears2 Ebag9 Ebf1 Ebf2 Ebf4 Ebi3 Ebna1bp2 Ebp Ebpl Ecd Ece1 Ece2 Ecel1 Ech1 Echdc1 Echdc2 Echdc3 Echs1 Eci1
Eci2 Eci3 Ecm1 Ecpas Ecrg4 Ecsit Ect2 Ect2l Eda Eda2r Edar Edc4 Eddm13 Edem1 Edem2 Edem3 Edf1 Edil3 Edn1 Edn3 Ednrb Edrf1 Eea1 Eed Eef1a1
Eef1a2 Eef1akmt1 Eef1akmt2 Eef1akmt3 Eef1akmt4 Eef1b2 Eef1d Eef1e1 Eef1g Eef2 Eef2k Eef2kmt Eefsec Eeig1 Eeig2 Eepd1 Efcab11 Efcab12 Efcab14 Efcab3 Efcab5 Efcab6 Efcab7 Efcc1 Efemp1
Efemp2 Efhb Efhc1 Efhc2 Efhd1 Efhd2 Efl1 Efna1 Efna4 Efnb1 Efnb2 Efnb3 Efr3a Efr3b Efs Eftud2 Egf Egfl7 Egflam Egln1 Egln2 Egr2 Egr3 Egr4 Ehbp1
Ehd1 Ehd2 Ehd3 Ehd4 Ehmt1 Ehmt2 Ei24 Eid1 Eid2 Eif1 Eif1a Eif1ad Eif1ad10 Eif1ad14 Eif1ad15 Eif1ad16 Eif1ad19 Eif1ad7 Eif1ax Eif1b Eif2a Eif2ak1 Eif2ak3 Eif2ak4 Eif2b1
Eif2b2 Eif2b3 Eif2b4 Eif2b5 Eif2d Eif2s1 Eif2s2 Eif2s3x Eif2s3y Eif3a Eif3b Eif3c Eif3d Eif3e Eif3f Eif3g Eif3h Eif3i Eif3j1 Eif3k Eif3l Eif3m Eif4a1 Eif4a2 Eif4a3
Eif4b Eif4e Eif4e1b Eif4e2 Eif4ebp1 Eif4ebp2 Eif4ebp3 Eif4enif1 Eif4g1 Eif4g2 Eif4g3 Eif4h Eif5 Eif5a Eif5a2 Eif5b Eif6 Eipr1 Elac1 Elac2 Elane Elapor2 Elavl1 Elavl2 Elavl4
Elf1 Elf2 Elf3 Elf4 Elfn1 Elk1 Elk4 Ell Ell2 Ell3 Elmo1 Elmo2 Elmo3 Elmod2 Elmod3 Eloa Elob Elobl Eloc Elof1 Elovl1 Elovl2 Elovl4 Elovl5 Elovl6
Elovl7 Elp1 Elp2 Elp3 Elp4 Elp5 Elp6 Emb Emc1 Emc10 Emc4 Emc7 Emc8 Emc9 Emd Eme1 Eme2 Emg1 Emid1 Emilin1 Emilin3 Eml1 Eml2 Eml3 Eml4
Eml5 Eml6 Emp1 Emp2 Emsy Emx1 Emx2 En1 En2 Enah Enc1 Endod1 Endog Endov Eng Engase Enkd1 Eno1 Eno2 Eno3 Eno4 Enox2 Enpp1 Enpp2 Enpp3
Enpp4 Enpp5 Enpp6 Ensa Entpd1 Entpd2 Entpd5 Entpd6 Entpd8 Entr1 Entrep2 Entrep3 Eny2 Eogt Eomes Ep300 Ep400 Epb41 Epb41l1 Epb41l2 Epb41l3 Epb41l4a Epb41l4b Epb41l5 Epc1
Epc2 Epcam Epdr1 Epg5 Epgn Epha1 Epha10 Epha2 Epha3 Epha4 Epha6 Epha7 Ephb1 Ephb2 Ephb3 Ephb4 Ephb6 Ephx1 Ephx2 Ephx4 Epm2a Epm2aip1 Epn1 Epn2 Epn3
Epo Eppin Eprs1 Eps15 Eps15l1 Eps8 Eps8l1 Eps8l2 Epsti1 Eqtn Eral1 Erap1 Eras Erbb2 Erbb3 Erbb4 Erbin Erc1 Ercc1 Ercc3 Ercc4 Ercc5 Ercc6 Ercc6l Ercc6l2
Ercc8 Erfe Erg28 Ergic1 Ergic2 Ergic3 Erh Eri2 Eri3 Erich1 Erich5 Erich6 Erlec1 Erlin1 Erlin2 Ermn Ermp1 Ern1 Ero1a Ero1b Erp27 Erp29 Erp44 Esam Esco1
Esco2 Esd Esf1 Esm1 Esp8 Espl1 Espn Esr1 Esr2 Esrp1 Esrp2 Esrra Esrrb Esrrg Esyt1 Esyt2 Esyt3 Etaa1 Etf1 Etfa Etfb Etfbkmt Etfdh Etfrf1 Ethe1
Etl4 Etnk1 Etnk2 Ets1 Ets2 Etv1 Etv3 Etv4 Etv5 Etv6 Eva1a Eva1b Eva1c Evc Evc2 Evi2a Evi2b Evi5 Evi5l Evl Ewsr1 Exd1 Exd2 Exo1 Exo5
Exoc1 Exoc1l Exoc2 Exoc3 Exoc3l Exoc3l4 Exoc4 Exoc5 Exoc6 Exoc6b Exoc7 Exoc8 Exog Exosc1 Exosc10 Exosc2 Exosc3 Exosc4 Exosc5 Exosc7 Exosc8 Exosc9 Exph5 Ext1 Ext2
Extl2 Extl3 Eya1 Eya2 Eya3 Eya4 Ezh1 Ezh2 Ezr F11r F13b F2rl1 F3 F7 F8 F830045P16Rik F8a F930015N05Rik Fa2h Faah Faap100 Faap20 Faap24 Fabp1 Fabp12
Fabp5 Fabp6 Fabp7 Fadd Fads2 Fads2b Fads3 Faf1 Faf2 Fah Fahd1 Fahd2a Faim Faim2 Fam107b Fam110a Fam110b Fam110c Fam110d Fam111a Fam114a1 Fam114a2 Fam117a Fam117b Fam120a
Fam120b Fam120c Fam124a Fam124b Fam131a Fam131b Fam133b Fam135a Fam13a Fam13b Fam13c Fam149a Fam149b Fam151b Fam161a Fam161b Fam162a Fam163b Fam167a Fam168a Fam168b Fam169a Fam169b Fam171a2 Fam171b
Fam174a Fam174b Fam174c Fam178b Fam181a Fam181b Fam184a Fam184b Fam185a Fam186a Fam187a Fam193a Fam193b Fam199x Fam204a Fam20a Fam20b Fam216a Fam219a Fam219b Fam220a Fam221a Fam221b Fam222a Fam222b
Fam227a Fam227b Fam229b Fam234a Fam234b Fam236d Fam240a Fam241b Fam243 Fam24a Fam25a Fam32a Fam3a Fam3c Fam3d Fam43a Fam43b Fam53a Fam53b Fam53c Fam72a Fam76a Fam76b Fam78a Fam78b
Fam81a Fam89b Fam8a1 Fam90a1b Fam91a1 Fam98a Fam98b Fam98c Fan1 Fanca Fancb Fancc Fancd2 Fancd2os Fance Fancg Fanci Fancl Fancm Far1 Farp1 Fars2 Farsa Farsb Fasl
Fasn Fastk Fastkd1 Fastkd2 Fastkd3 Fat1 Fat2 Fate1 Fau Faxc Fbf1 Fbh1 Fbl Fblim1 Fbll1 Fbln1 Fbln5 Fbln7 Fbn2 Fbp2 Fbrs Fbrsl1 Fbxl12 Fbxl13 Fbxl14
Fbxl15 Fbxl16 Fbxl17 Fbxl18 Fbxl19 Fbxl2 Fbxl20 Fbxl21 Fbxl22 Fbxl3 Fbxl4 Fbxl5 Fbxl6 Fbxo10 Fbxo11 Fbxo15 Fbxo16 Fbxo17 Fbxo22 Fbxo24 Fbxo25 Fbxo27 Fbxo28 Fbxo30 Fbxo31
Fbxo32 Fbxo33 Fbxo34 Fbxo36 Fbxo38 Fbxo4 Fbxo40 Fbxo41 Fbxo42 Fbxo43 Fbxo45 Fbxo46 Fbxo47 Fbxo48 Fbxo5 Fbxo6 Fbxo7 Fbxo8 Fbxo9 Fbxw11 Fbxw17 Fbxw2 Fbxw21 Fbxw25 Fbxw4
Fbxw5 Fbxw7 Fbxw9 Fcer1a Fcer1g Fcf1 Fcgbp Fcgr4 Fcgrt Fcho1 Fcho2 Fchsd2 Fcmr Fcor Fcrl6 Fdft1 Fdps Fdx1 Fdx2 Fdxacb1 Fdxr Fech Fem1a Fem1al Fem1b
Fem1c Fen1 Fer Fer1l4 Fer1l6 Fermt2 Ferry3 Fes Fetub Fez1 Fez2 Fezf1 Fezf2 Ffar2 Ffar4 Fgd1 Fgd3 Fgd4 Fgd5 Fgd6 Fgf10 Fgf11 Fgf12 Fgf13 Fgf14
Fgf15 Fgf18 Fgf20 Fgf21 Fgf4 Fgf7 Fgf9 Fgfbp1 Fgfbp3 Fgfr1 Fgfr2 Fgfr3 Fgfrl1 Fggy Fgl2 Fh1 Fhad1 Fhdc1 Fhip1a Fhip1b Fhip2a Fhip2b Fhit Fhl1 Fhl3
Fhl4 Fhl5 Fhod1 Fhod3 Fibcd1 Fibp Fig4 Fign Fignl1 Fignl2 Filip1 Filip1l Fimp1 Fip1l1 Fis1 Fitm2 Fiz1 Fjx1 Fkbp11 Fkbp14 Fkbp15 Fkbp1a Fkbp1b Fkbp2 Fkbp3
Fkbp4 Fkbp7 Fkbp8 Fkbp9 Fktn Flad1 Flcn Flii Flna Flnb Flnc Flot1 Flot2 Flrt2 Flrt3 Flt1 Flt3l Flvcr1 Flvcr2 Flywch1 Flywch2 Fmc1 Fmn1 Fmn2 Fmnl1
Fmnl2 Fmnl3 Fmo1 Fmo2 Fmo4 Fmo5 Fmod Fmr1 Fmr1nb Fn1 Fn3k Fn3krp Fnbp1 Fnbp1l Fnbp4 Fndc11 Fndc3a Fndc3b Fndc3c1 Fndc4 Fndc7 Fndc8 Fnip2 Fntb Focad
Folh1 Folr1 Fos Fosb Fosl2 Foxa1 Foxa3 Foxb2 Foxc2 Foxd4 Foxe1 Foxf1 Foxf2 Foxh1 Foxi1 Foxi2 Foxi3 Foxj1 Foxj2 Foxj3 Foxk1 Foxk2 Foxl2 Foxm1 Foxn2
Foxn3 Foxn4 Foxo1 Foxo3 Foxo4 Foxo6 Foxp1 Foxp2 Foxp4 Foxr1 Foxr2 Foxred1 Foxred2 Foxs1 Fpgs Fpgt Fpr-rs3 Fpr1 Fra10ac1 Frat2 Frem1 Frem2 Frg2f1 Frmd3 Frmd4a
Frmd4b Frmd5 Frmd6 Frmd8 Frmpd1 Frmpd4 Frrs1 Frrs1l Frs2 Frs3 Fry Fryl Frzb Fsbp Fscn1 Fscn2 Fscn3 Fsd1 Fsip1 Fstl1 Fstl3 Fstl5 Ftdc2 Fth1 Ftl1
Fto Ftsj1 Ftsj3 Fubp1 Fubp3 Fuca1 Fuca2 Fundc1 Fundc2 Fuom Furin Fus Fut1 Fut10 Fut8 Fut9 Fuz Fxn Fxr1 Fxr2 Fxyd1 Fxyd3 Fxyd4 Fxyd5 Fxyd6
Fyb1 Fyb2 Fyco1 Fyn Fyttd1 Fzd1 Fzd10 Fzd2 Fzd3 Fzd4 Fzd5 Fzd6 Fzd7 Fzd8 Fzr1 G0s2 G2e3 G3bp1 G3bp2 G430095P16Rik G6pc3 G6pdx Gaa Gab1 Gab2
Gabarapl1 Gabarapl2 Gabbr1 Gabpa Gabpb1 Gabpb2 Gabra1 Gabra2 Gabra3 Gabra4 Gabra6 Gabrb1 Gabrb2 Gabrb3 Gabrp Gabrr1 Gabrr3 Gad1 Gad2 Gadd45a Gadd45b Gadd45g Gadd45gip1 Gadl1 Gak
Gal3st1 Gal3st3 Galc Gale Galk1 Galk2 Galm Galns Galnt1 Galnt10 Galnt11 Galnt17 Galnt18 Galnt2 Galnt3 Galnt4 Galnt6 Galnt7 Galnt9 Galntl5 Galp Galr1 Galr2 Galr3 Galt
Gamt Gan Ganab Ganc Gap43 Gapdh Gapdhs Gapt Gapvd1 Gar1 Garem1 Garem2 Garin1a Garin3 Garin5a Garnl3 Garre1 Gars1 Gart Gas1 Gas2 Gas2l1 Gas2l2 Gas2l3 Gas7
Gask1b Gata2 Gata3 Gata3os Gata3un Gata4 Gata6 Gatad1 Gatad2a Gatad2b Gatb Gatc Gatd1 Gatd3a Gba1 Gbf1 Gbgt1 Gbp11 Gbp2 Gbp2b Gbp4 Gbp5 Gbp6 Gbp7 Gbp8
Gbp9 Gbx2 Gca Gcat Gcc1 Gcc2 Gcdh Gcfc2 Gcgr Gchfr Gckr Gclc Gclm Gcn1 Gcnt1 Gcnt2 Gcsh Gda Gdap2 Gde1 Gdf1 Gdf9 Gdi1 Gdi2 Gdpd1
Gdpd2 Gdpd3 Gdpd5 Gdpgp1 Gem Gemin2 Gemin4 Gemin5 Gemin6 Gemin7 Gemin8 Gen1 Get3 Get4 Gfap Gfer Gfi1b Gfm1 Gfm2 Gfod2 Gfpt1 Gfpt2 Gfra1 Gfra4 Gfus
Gga1 Gga2 Gga3 Ggact Ggct Ggh Ggn Ggnbp1 Ggnbp2 Ggps1 Ggt1 Ggt6 Ggt7 Ggta1 Gh Ghdc Ghitm Ghsr Gid4 Gid8 Gigyf1 Gigyf2 Gimap1 Gimap5 Gimap6
Gimap8 Gin1 Ginm1 Gins1 Gins2 Gins3 Gins4 Gip Gipc1 Gipc2 Git1 Git2 Gja1 Gja4 Gja5 Gja8 Gjb2 Gjb3 Gjb5 Gjc1 Gjd2 Gje1 Gk Gk5 Gkap1
Gkn2 Gkn3 Gla Glb1l Glb1l2 Glcci1 Glce Gldc Gldn Gle1 Glg1 Gli1 Gli2 Gli3 Glipr1l1 Glipr1l2 Glipr2 Glis1 Glis2 Glis3 Glmn Glmp Glo1 Glod4 Glp1r
Glra1 Glra2 Glrb Glrx Glrx2 Glrx5 Gls Gls2 Glt28d2 Glt6d2 Glt8d1 Glt8d2 Gltp Gltpd2 Glud1 Glul Glyat Glyr1 Gm10190 Gm10203 Gm10267 Gm10283 Gm10306 Gm10309 Gm10382
Gm10392 Gm10428 Gm1043 Gm10549 Gm10643 Gm10644 Gm10654 Gm10699 Gm10715 Gm10717 Gm10719 Gm10720 Gm10722 Gm10754 Gm10762 Gm10782 Gm10800 Gm10840 Gm10941 Gm10961 Gm10964 Gm11011 Gm11042 Gm11084 Gm11168
Gm11175 Gm11232 Gm11627 Gm11939 Gm12185 Gm12258 Gm12689 Gm128 Gm12830 Gm13547 Gm14190 Gm14305 Gm14325 Gm14393 Gm14401 Gm14410 Gm14443 Gm15517 Gm16223 Gm16253 Gm17087 Gm17190 Gm17324 Gm17349 Gm17364
Gm17416 Gm17428 Gm17535 Gm17545 Gm19345 Gm19426 Gm20390 Gm20403 Gm2042 Gm20422 Gm20431 Gm20441 Gm20449 Gm20458 Gm20503 Gm20509 Gm20517 Gm20521 Gm20532 Gm20537 Gm20538 Gm20547 Gm20604 Gm20695 Gm20708
Gm20715 Gm20721 Gm21411 Gm21915 Gm21970 Gm21972 Gm21974 Gm21976 Gm21981 Gm21985 Gm21992 Gm26566 Gm266 Gm26602 Gm26741 Gm26920 Gm26938 Gm26965 Gm27021 Gm27027 Gm28036 Gm28041 Gm28043 Gm28044 Gm28047
Gm28051 Gm28557 Gm28778 Gm29394 Gm29427 Gm29609 Gm2a Gm3086 Gm3248 Gm3336 Gm3604 Gm3625 Gm37240 Gm37988 Gm38303 Gm38392 Gm4131 Gm42421 Gm42688 Gm42715 Gm42791 Gm42906 Gm42957 Gm43191 Gm43302
Gm43517 Gm43518 Gm43552 Gm43638 Gm43720 Gm43738 Gm44503 Gm4707 Gm4791 Gm4792 Gm49342 Gm49486 Gm5089 Gm5113 Gm5134 Gm5150 Gm525 Gm527 Gm5444 Gm5447 Gm5464 Gm5468 Gm5475 Gm5565 Gm5901
Gm5916 Gm6034 Gm6658 Gm6899 Gm7008 Gm7324 Gm7694 Gm8113 Gm826 Gm8369 Gm867 Gm973 Gm9747 Gm9776 Gm9817 Gm9881 Gm9903 Gm9918 Gm9922 Gm9925 Gm9936 Gm9955 Gm9958 Gm9978 Gmcl1
Gmds Gmeb1 Gmeb2 Gmfb Gmfg Gmip Gmnc Gmppa Gmppb Gmpr Gmpr2 Gna11 Gna12 Gna13 Gna14 Gna15 Gnai2 Gnai3 Gnal Gnao1 Gnaq Gnas Gnat1 Gnat2 Gnaz
Gnb1 Gnb2 Gnb3 Gne Gng10 Gng12 Gng13 Gng2 Gng3 Gng4 Gng5 Gng7 Gng8 Gngt1 Gngt2 Gnl1 Gnl2 Gnl3 Gnl3l Gnmt Gnpat Gnpda1 Gnpda2 Gnpnat1 Gnptab
Gnptg Gnrh1 Golga1 Golga2 Golga4 Golga5 Golga7 Golga7b Golgb1 Golim4 Golm1 Golm2 Golph3 Golph3l Golt1b Gon4l Gon7 Gopc Gorab Gorasp1 Gorasp2 Gosr1 Got1 Got2 Gp1ba
Gpa33 Gpalpp1 Gpam Gpank1 Gpat3 Gpat4 Gpatch1 Gpatch11 Gpatch2 Gpatch2l Gpatch3 Gpatch4 Gpatch8 Gpbp1 Gpbp1l1 Gpc2 Gpc3 Gpc4 Gpc5 Gpc6 Gpcpd1 Gpd1l Gpd2 Gpha2 Gphn
Gphr Gpi1 Gpkow Gpld1 Gpm6b Gpn1 Gpn2 Gpn3 Gpnmb Gpr107 Gpr108 Gpr12 Gpr135 Gpr137 Gpr137c Gpr143 Gpr146 Gpr151 Gpr152 Gpr153 Gpr155 Gpr157 Gpr160 Gpr161 Gpr162
Gpr17 Gpr176 Gpr179 Gpr18 Gpr180 Gpr19 Gpr20 Gpr21 Gpr33 Gpr35 Gpr37 Gpr4 Gpr45 Gpr62 Gpr63 Gpr75 Gpr85 Gpr87 Gprasp1 Gprasp2 Gprc5a Gprc5c Gprc5d Gprin1 Gprin2
Gprin3 Gps1 Gps2 Gpsm1 Gpsm2 Gpsm3 Gpt Gpt2 Gpx1 Gpx3 Gpx4 Gpx6 Gpx7 Gpx8 Gramd1a Gramd1b Gramd1c Gramd2a Gramd2b Gramd4 Grb10 Grb14 Grb2 Grb7 Grcc10
Greb1l Grem1 Grep1 Grhl1 Grhl2 Grhl3 Grhpr Gria1 Gria2 Gria3 Grid2 Grid2ip Grifin Grik2 Grik3 Grik4 Grin2a Grin2b Grin2c Grin3b Grip1 Grip2 Gripap1 Grk1 Grk2
Grk3 Grk4 Grk6 Grm2 Grm6 Grm8 Grn Grpel1 Grpel2 Grpr Grsf1 Grtp1 Grwd1 Gsap Gsc Gsc2 Gscdt Gsdma Gsdma2 Gsdma3 Gsdmc Gse1 Gsk3a Gsk3b Gskip
Gsn Gspt1 Gspt2 Gsr Gss Gsta2 Gsta3 Gsta4 Gstcd Gstm1 Gstm2 Gstm3 Gstm4 Gstm6 Gstm7 Gsto1 Gsto2 Gstt1 Gstt2 Gstt3 Gstz1 Gsx1 Gsx2 Gtf2a1 Gtf2a2
Gtf2b Gtf2e1 Gtf2e2 Gtf2f1 Gtf2f2 Gtf2h1 Gtf2h2 Gtf2h3 Gtf2h4 Gtf2h5 Gtf2i Gtf2ird1 Gtf2ird2 Gtf3a Gtf3c1 Gtf3c2 Gtf3c3 Gtf3c5 Gtf3c6 Gtpbp1 Gtpbp10 Gtpbp2 Gtpbp3 Gtpbp4 Gtpbp6
Gtpbp8 Gtse1 Gtsf1 Guca1a Guca1b Guca2a Gucd1 Gucy1a2 Gucy1b1 Gucy1b2 Gucy2c Gucy2e Gucy2f Guf1 Guk1 Gulo Gulp1 Gusb Gxylt1 Gxylt2 Gyg1 Gykl1 Gypa Gys1 Gzf1
Gzma Gzmk Gzmm Gzmn H13 H1f0 H1f1 H1f10 H1f2 H1f3 H2-K1 H2-Q1 H2-Q2 H2-T13 H2-T22 H2-T24 H2ac10 H2ac11 H2ac12 H2ac13 H2ac15 H2ac20 H2ac21 H2ac22 H2ac23
H2ac4 H2ac6 H2ac7 H2ac8 H2aj H2al1n H2ax H2az1 H2az2 H2bc1 H2bc12 H2bc18 H2bc21 H2bc22 H2bc27 H2bc3 H2bc4 H2bc7 H2bc9 H3-3a H3c1 H3c2 H4c1 H60b Habp4
Hacd1 Hacd2 Hacd3 Hacd4 Hace1 Hacl1 Hadh Hadha Hadhb Hagh Hal Hand1 Hap1 Hapln2 Hapln4 Harbi1 Hars1 Hars2 Has1 Has3 Haspin Hat1 Haus1 Haus3 Haus4
Haus5 Haus6 Haus7 Haus8 Havcr1 Havcr2 Hax1 Hbegf Hbp1 Hbq1b Hbs1l Hc Hccs Hcfc1 Hcfc1r1 Hcfc2 Hck Hcn1 Hcn2 Hcn3 Hcrtr2 Hdac1 Hdac10 Hdac11 Hdac4
Hdac5 Hdac6 Hdac7 Hdac8 Hdac9 Hdc Hddc2 Hddc3 Hdgf Hdgfl2 Hdgfl3 Hdhd2 Hdhd3 Hdlbp Heatr1 Heatr3 Heatr5b Heatr6 Hebp2 Heca Hectd1 Hectd2 Hectd3 Hectd4 Hecw2
Heg1 Helb Hells Helq Helt Helz Helz2 Hemk1 Hemk2 Henmt1 Hepacam2 Heph Herc1 Herc2 Herc3 Herc4 Herpud1 Herpud2 Hes1 Hes2 Hes3 Hes5 Hes6 Hes7 Hesx1
Hexa Hexb Hexd Hexim1 Hexim2 Hey2 Heyl Hfm1 Hgd Hgf Hgfac Hgh1 Hgs Hhat Hhatl Hhla1 Hibadh Hibch Hic2 Hid1 Hif1a Hif1an Hif3a Higd1c Higd2a
Hikeshi Hilpda Hinfp Hint1 Hint2 Hint3 Hip1 Hip1r Hipk3 Hipk4 Hira Hirip3 Hist1h2ap Hivep1 Hivep2 Hivep3 Hjurp Hk1 Hk2 Hkdc1 Hlcs Hlf Hltf Hlx Hmbox1
Hmbs Hmces Hmcn1 Hmcn2 Hmg20a Hmg20b Hmga1 Hmgb1 Hmgb2 Hmgb3 Hmgcl Hmgcr Hmgcs1 Hmgcs2 Hmgn1 Hmgn2 Hmgn3 Hmgxb3 Hmgxb4 Hmmr Hmox1 Hmox2 Hmx3 Hnf1a Hnrnpa0
Hnrnpa1 Hnrnpa2b1 Hnrnpa3 Hnrnpab Hnrnpc Hnrnpd Hnrnpdl Hnrnpf Hnrnph1 Hnrnph2 Hnrnph3 Hnrnpk Hnrnpl Hnrnpll Hnrnpm Hnrnpr Hnrnpu Hnrnpul1 Hnrnpul2 Homer1 Homer3 Hook1 Hook2 Hook3 Hopx
Hormad1 Hormad2 Hoxa1 Hoxa11 Hoxa4 Hoxa5 Hoxa9 Hoxb13 Hoxb2 Hoxb3 Hoxb5 Hoxb6 Hoxb9 Hoxc10 Hoxc11 Hoxc12 Hoxc13 Hoxc5 Hoxc6 Hoxc9 Hoxd1 Hoxd10 Hoxd13 Hoxd8 Hp1bp3
Hpcal4 Hpf1 Hpgd Hpgds Hpn Hprt1 Hps1 Hps3 Hps4 Hps5 Hps6 Hr Hras Hrh1 Hrh3 Hrob Hs1bp3 Hs2st1 Hs3st1 Hs3st2 Hs3st3a1 Hs3st3b1 Hs3st5 Hs6st1 Hs6st3
Hsbp1 Hscb Hsd11b2 Hsd17b10 Hsd17b11 Hsd17b12 Hsd17b13 Hsd17b14 Hsd17b2 Hsd17b4 Hsd17b7 Hsd3b6 Hsd3b7 Hsdl1 Hsdl2 Hsf1 Hsf2bp Hsf3 Hsp90aa1 Hsp90ab1 Hsp90b1 Hspa12b Hspa13 Hspa14 Hspa1a
Hspa2 Hspa4 Hspa4l Hspa5 Hspa8 Hspa9 Hspb1 Hspb2 Hspb6 Hspb8 Hspb9 Hspbap1 Hspbp1 Hspd1 Hspe1 Hspg2 Hsph1 Htatsf1 Htr1a Htr1b Htr1d Htr2b Htr3a Htr5a Htr6
Htra1 Htra2 Htra3 Hunk Hus1 Huwe1 Hvcn1 Hyal1 Hyal2 Hyal3 Hyal5 Hycc1 Hycc2 Hyi Hyls1 Hyou1 Hypk I0C0044D17Rik Iars1 Iars2 Iba57 Ibsp Ibtk Ica1 Icam1
Icam2 Icam4 Icam5 Ice1 Ice2 Icmt Icosl Id1 Id2 Id3 Id4 Ide Idh1 Idh2 Idh3a Idh3b Idh3g Idi1 Ido1 Ido2 Ids Idua Ier2 Ier3 Ier3ip1
Ier5 Ier5l Iffo1 Iffo2 Ifi202b Ifi206 Ifi27 Ifi27l2b Ifi30 Ifi35 Ifit1 Ifit1bl1 Ifit1bl2 Ifit2 Ifit3b Ifitm1 Ifitm10 Ifitm2 Ifitm3 Ifitm5 Ifitm7 Ifna4 Ifnar1 Ifnar2 Ifng
Ifngr1 Ifngr2 Ifnl2 Ifrd1 Ifrd2 Ift122 Ift140 Ift172 Ift20 Ift22 Ift25 Ift27 Ift38 Ift43 Ift46 Ift52 Ift54 Ift56 Ift57 Ift70a1 Ift70a2 Ift74 Ift80 Ift81 Ift88
Iftap Igbp1 Igdcc3 Igf1 Igf1r Igf2bp1 Igf2bp2 Igf2bp3 Igf2r Igfals Igfbp2 Igfbp3 Igfbp4 Igfbp5 Igfbpl1 Igflr1 Igfn1 Ighmbp2 Ighv1-12 Ighv1-24 Ighv1-58 Ighv1-67 Ighv1-71 Ighv2-2 Ighv2-4
Ighv2-5 Ighv5-8 Ighv8-5 Ighv9-4 Igkj2 Igkj3 Igkj4 Igkj5 Igkv10-95 Igkv12-89 Igkv18-36 Igkv2-137 Igkv3-3 Igkv3-7 Igkv4-51 Igkv4-53 Igkv4-86 Igkv4-91 Igkv5-39 Igkv5-45 Igkv6-17 Igkv8-21 Igkv8-27 Igkv8-28 Iglc3
Iglj2 Iglj3 Iglj3p Igsf1 Igsf10 Igsf11 Igsf21 Igsf3 Igsf8 Igsf9 Ik Ikbip Ikbkb Ikbke Ikbkg Ikzf2 Ikzf3 Ikzf4 Ikzf5 Il10rb Il11ra1 Il12a Il12rb2 Il15ra Il17d
Il17rd Il17re Il18rap Il1a Il1r1 Il1rap Il1rapl1 Il1rl1 Il1rl2 Il22ra2 Il23a Il27ra Il31ra Il33 Il34 Il36a Il3ra Il4 Il4i1 Il4ra Il5ra Il7 Il9 Il9r Ildr1
Ildr2 Ilf2 Ilf3 Ilk Ilkap Ilrun Immp1l Immp2l Immt Imp4 Impa1 Impa2 Impact Impdh1 Impdh2 Impg1 Impg2 Inafm2 Inava Incenp Ing1 Ing2 Ing3 Ing4 Ing5
Inha Inhbb Inhca Inip Inka1 Inka2 Ino80 Ino80b Ino80c Ino80d Ino80e Inpp1 Inpp4a Inpp4b Inpp5a Inpp5b Inpp5d Inpp5e Inpp5f Inpp5k Inppl1 Insc Insig1 Insig2 Insl3
Insl5 Insm1 Insm2 Insr Insrr Ints1 Ints10 Ints11 Ints12 Ints13 Ints14 Ints2 Ints3 Ints4 Ints5 Ints6 Ints6l Ints7 Ints8 Ints9 Invs Ip6k1 Ip6k2 Ip6k3 Ipcef1
Ipmk Ipo11 Ipo13 Ipo4 Ipo5 Ipo7 Ipo9 Ipp Ippk Iqank1 Iqcb1 Iqce Iqcg Iqch Iqck Iqgap1 Iqgap3 Iqsec1 Iqsec3 Iqub Irag1 Irak1 Irak1bp1 Irak2 Irak3
Irak4 Ireb2 Irf1 Irf2bp1 Irf2bp2 Irf2bpl Irf3 Irf5 Irf7 Irf8 Irf9 Irgm1 Irgq Irs1 Irs2 Irx2 Irx3 Irx5 Irx6 Isca2 Iscu Isg15 Isg20l2 Isl1 Isl2
Islr2 Ism1 Ism2 Isoc1 Isoc2a Isoc2b Ist1 Isx Isy1 Isyna1 Itch Itfg2 Itga1 Itga2b Itga3 Itga4 Itga5 Itga6 Itga8 Itga9 Itgal Itgam Itgav Itgb1 Itgb1bp1
Itgb1bp2 Itgb3bp Itgb5 Itgb7 Itgb8 Itgbl1 Itih2 Itih3 Itih4 Itih5 Itk Itm2a Itm2b Itm2c Itpa Itpk1 Itpka Itpkb Itpkc Itpr1 Itpr3 Itprid1 Itprid2 Itprip Itpripl1
Itpripl2 Itsn1 Itsn2 Ivd Ivns1abp Iws1 Izumo1 Izumo1r Izumo2 Izumo4 Jade1 Jade2 Jade3 Jag1 Jag2 Jagn1 Jak1 Jak2 Jak3 Jakmip1 Jakmip2 Jakmip3 Jam2 Jam3 Jarid2
Jchain Jdp2 Jkamp Jmjd1c Jmjd4 Jmjd6 Jmjd8 Jmy Josd1 Josd2 Jph1 Jph3 Jpt1 Jpt2 Jtb Jun Junb Jup Kalrn Kank1 Kank2 Kank3 Kank4 Kansl1 Kansl1l
Kansl2 Kansl3 Kantr Kars1 Kash5 Kat14 Kat2a Kat2b Kat5 Kat6a Kat6b Kat7 Kat8 Katna1 Katnal1 Katnal2 Katnb1 Katnbl1 Katnip Kazald1 Kazn Kbtbd12 Kbtbd2 Kbtbd3 Kbtbd4
Kbtbd6 Kbtbd7 Kbtbd8 Kcna1 Kcna2 Kcna4 Kcnab2 Kcnab3 Kcnb1 Kcnc2 Kcnc3 Kcnd1 Kcnd2 Kcnd3 Kcne2 Kcne4 Kcng1 Kcng3 Kcng4 Kcnh1 Kcnh2 Kcnh5 Kcnh6 Kcnh7 Kcnh8
Kcnip2 Kcnip3 Kcnip4 Kcnj1 Kcnj10 Kcnj11 Kcnj12 Kcnj13 Kcnj14 Kcnj16 Kcnj2 Kcnj8 Kcnj9 Kcnk1 Kcnk10 Kcnk12 Kcnk13 Kcnk2 Kcnk5 Kcnma1 Kcnmb2 Kcnn1 Kcnn2 Kcnn3 Kcnq3
Kcnq4 Kcns1 Kcns2 Kcnt1 Kcnt2 Kcnv2 Kcp Kctd1 Kctd10 Kctd12 Kctd12b Kctd13 Kctd14 Kctd15 Kctd16 Kctd17 Kctd18 Kctd19 Kctd2 Kctd21 Kctd3 Kctd4 Kctd5 Kctd6 Kctd7
Kctd8 Kctd9 Kdelr1 Kdelr2 Kdf1 Kdg4 Kdm1a Kdm1b Kdm2b Kdm3a Kdm3b Kdm4a Kdm4b Kdm4c Kdm4d Kdm5a Kdm5b Kdm5c Kdm6a Kdm8 Kdsr Keap1 Khdc1a Khdc1c Khdc3
Khdc4 Khdrbs1 Khdrbs2 Khk Khnyn Khsrp Kiaa0100 Kiaa0895 Kiaa1522 Kidins220 Kif11 Kif13a Kif14 Kif15 Kif17 Kif18a Kif18b Kif19b Kif1a Kif1b Kif20a Kif21a Kif21b Kif22 Kif23
Kif24 Kif26a Kif2a Kif2c Kif3a Kif3b Kif3c Kif4 Kif5b Kif5c Kif7 Kif9 Kifap3 Kifbp Kifc1 Kifc2 Kifc5b Kin Kirrel1 Kirrel2 Kiss1r Kit Klc1 Klc2 Klc3
Klc4 Klf10 Klf11 Klf13 Klf14 Klf15 Klf16 Klf2 Klf3 Klf4 Klf5 Klf7 Klf8 Klf9 Klhdc1 Klhdc10 Klhdc2 Klhdc3 Klhdc4 Klhdc7a Klhdc8a Klhdc8b Klhdc9 Klhl11 Klhl12
Klhl13 Klhl15 Klhl17 Klhl18 Klhl2 Klhl20 Klhl21 Klhl23 Klhl24 Klhl25 Klhl28 Klhl29 Klhl32 Klhl34 Klhl35 Klhl36 Klhl4 Klhl41 Klhl42 Klhl5 Klhl7 Klhl8 Klhl9 Klk1 Klk13
Klk4 Klre1 Kmt2a Kmt2b Kmt2d Kmt2e Kmt5a Kmt5b Kmt5c Kndc1 Knl1 Knop1 Knstrn Kntc1 Kpna1 Kpna2 Kpna3 Kpna4 Kpna6 Kpna7 Kpnb1 Kptn Krabd3 Krcc1 Kremen1
Kremen2 Kri1 Krit1 Krr1 Krt1 Krt12 Krt13 Krt14 Krt15 Krt18 Krt19 Krt222 Krt23 Krt24 Krt27 Krt33a Krt36 Krt6b Krt73 Krt76 Krt77 Krt8 Krt83 Krt84 Krt87
Krtap10-31 Krtap10-33 Krtap13-22 Krtap14 Krtap16-3 Krtap19-5 Krtap2-20 Krtap2-22 Krtap3-2 Krtap31-3 Krtap4-24 Krtap5-21 Krtap5-5 Krtap6-3 Krtcap2 Krtcap3 Krtdap Ksr1 Ksr2 Kti12 Ktn1 Kxd1 Kyat1 Kyat3 Kynu
L1cam L1td1 L3hypdh L3mbtl1 L3mbtl2 L3mbtl3 Lactb Lactb2 Lactbl1 Lad1 Lag3 Lage3 Lalba Lama1 Lama4 Lama5 Lamb1 Lamb2 Lamb3 Lamc1 Lamc2 Lamp1 Lamp2 Lamtor1 Lamtor2
Lamtor3 Lamtor4 Lamtor5 Lancl1 Lancl2 Lancl3 Lao1 Lap3 Laptm4a Laptm4b Large1 Large2 Larp1 Larp1b Larp4 Larp4b Larp7 Larp7-ps Lars1 Lars2 Las1l Lasp1 Lat2 Lats1 Lats2
Layn Lbh Lbhd1 Lbhd2 Lbp Lbr Lbx1 Lca5 Lca5l Lce1a2 Lce3c Lce3f Lce6a Lck Lclat1 Lcmt1 Lcmt2 Lcn11 Lcn2 Lcn5 Lcn8 Lcn9 Lcor Lcorl Lcp1
Lcp2 Lct Lctl Ldaf1 Ldah Ldb1 Ldb3 Ldc1 Ldha Ldhb Ldhc Ldlr Ldlrad3 Ldlrad4 Lect2 Lef1 Lefty1 Lefty2 Leg1 Lekr1 Lemd1 Lemd2 Lemd3 Leng1 Leng8
Leo1 Leprot Letm1 Letm2 Letmd1 Lfng Lgals1 Lgals3 Lgals3bp Lgals8 Lgals9 Lgalsl Lgi1 Lgi2 Lgi4 Lgmn Lgr4 Lgr6 Lhfpl3 Lhfpl4 Lhfpl5 Lhfpl6 Lhfpl7 Lhpp Lhx1
Lhx2 Lhx3 Lhx4 Lhx6 Lhx8 Lhx9 Lias Liat1 Lif Lifr Lig1 Lig3 Lig4 Lim2 Lima1 Limch1 Limd2 Limk1 Limk2 Lims1 Lims2 Lin28a Lin28b Lin37 Lin52
Lin54 Lin7b Lin7c Lin9 Lingo1 Lingo2 Lingo4 Lins1 Liph Lipk Lipm Litaf Litafd Lix1 Lix1l Lkaaear1 Llgl1 Llgl2 Lman1 Lman2 Lman2l Lmbr1 Lmbr1l Lmbrd1 Lmbrd2
Lmcd1 Lmf1 Lmf2 Lmln Lmna Lmnb1 Lmnb2 Lmo1 Lmo2 Lmo3 Lmo4 Lmo7 Lmod3 Lmtk2 Lmtk3 Lnpep Lnpk Lnx1 Lnx2 Lonp1 Lonp2 Lonrf1 Lonrf2 Loxhd1 Loxl1
Loxl4 Lpar1 Lpar2 Lpar4 Lpar6 Lpcat1 Lpcat2 Lpcat3 Lpcat4 Lpgat1 Lpin1 Lpin2 Lpin3 Lpl Lpo Lpp Lpxn Lrat Lratd1 Lrba Lrch1 Lrch2 Lrch3 Lrch4 Lrcol1
Lrfn1 Lrfn3 Lrfn5 Lrguk Lrif1 Lrig1 Lrig2 Lrit1 Lrit2 Lrit3 Lrmda Lrp1 Lrp10 Lrp11 Lrp12 Lrp1b Lrp2 Lrp2bp Lrp3 Lrp5 Lrp6 Lrp8 Lrpap1 Lrpprc Lrr1
Lrrc1 Lrrc10b Lrrc14 Lrrc14b Lrrc18 Lrrc2 Lrrc20 Lrrc23 Lrrc24 Lrrc27 Lrrc28 Lrrc31 Lrrc32 Lrrc34 Lrrc37 Lrrc3c Lrrc4 Lrrc40 Lrrc41 Lrrc42 Lrrc43 Lrrc45 Lrrc46 Lrrc47 Lrrc49
Lrrc4c Lrrc51 Lrrc56 Lrrc57 Lrrc58 Lrrc59 Lrrc66 Lrrc7 Lrrc71 Lrrc73 Lrrc75a Lrrc75b Lrrc8a Lrrc8b Lrrc8d Lrrc8e Lrrc9 Lrrcc1 Lrrfip2 Lrriq1 Lrriq3 Lrriq4 Lrrk1 Lrrk2 Lrrn2
Lrrn4 Lrrn4cl Lrrtm3 Lrrtm4 Lrsam1 Lrtm1 Lrtm2 Lrwd1 Lsamp Lsg1 Lsm1 Lsm10 Lsm11 Lsm12 Lsm14a Lsm14b Lsm2 Lsm3 Lsm4 Lsm5 Lsm6 Lsm7 Lsm8 Lsp1 Lss
Lta4h Ltb4r2 Ltbp1 Ltbp2 Ltbp4 Ltbr Ltk Ltn1 LTO1 Luc7l Luc7l2 Luc7l3 Lurap1 Lurap1l Luzp1 Lvrn Lxn Ly6e Ly6g6c Ly6g6e Ly6k Ly75 Lyar Lynx1 Lypd1
Lypd11 Lypd2 Lypd3 Lypd5 Lypd6 Lypla1 Lypla2 Lyplal1 Lyrm1 Lyrm2 Lyrm4 Lyrm7 Lyrm9 Lysmd1 Lysmd3 Lyst Lyzl4 Lyzl6 Lztfl1 Lztr1 Lzts2 Lzts3 M6pr Mab21l1 Mab21l3
Macf1 Maco1 Macrod1 Macrod2 Macroh2a1 Mad1l1 Mad2l1 Mad2l1bp Mad2l2 Madd Maea Mael Maf Maf1 Mafb Maff Mafg Magea14 Mageb16 Mageb3 Maged1 Maged2 Magee1 Mageh1 Magel2
Magi1 Magi2 Magi3 Magix Magoh Magohb Magt1 Maip1 Mak Mak16 Mal Malsu1 Malt1 Mamdc2 Mamdc4 Maml1 Maml2 Maml3 Mamstr Man1a Man1a2 Man1b1 Man1c1 Man2a1 Man2a2
Man2b1 Man2b2 Man2c1 Manba Manbal Manea Maneal Manf Mansc1 Maoa Map1a Map1b Map1lc3a Map1lc3b Map2 Map2k1 Map2k2 Map2k3 Map2k4 Map2k5 Map2k6 Map2k7 Map3k1 Map3k10 Map3k11
Map3k12 Map3k14 Map3k19 Map3k2 Map3k20 Map3k3 Map3k4 Map3k5 Map3k6 Map3k7 Map3k8 Map3k9 Map4 Map4k1 Map4k2 Map4k3 Map4k4 Map4k5 Map7 Map7d1 Map9 Mapda Mapk1 Mapk10 Mapk11
Mapk12 Mapk14 Mapk1ip1l Mapk4 Mapk6 Mapk7 Mapk8 Mapk8ip2 Mapk8ip3 Mapk9 Mapkap1 Mapkapk2 Mapkapk3 Mapkapk5 Mapkbp1 Mapre1 Mapre2 Mapre3 Mapt Marchf1 Marchf11 Marchf3 Marchf5 Marchf6 Marchf7
Marchf8 Marcks Marf1 Mark2 Mark3 Mark4 Mars1 Mars2 Marveld2 Marveld3 Mas1 Maskbp3 Mast1 Mast2 Mast3 Mast4 Mastl Mat2b Matcap1 Matn4 Matr3 Mau2 Mavs Max Mb
Mbd2 Mbd3 Mbd3l2 Mbd4 Mbd5 Mbd6 Mbip Mbl2 Mblac1 Mblac2 Mbnl1 Mbnl2 Mbnl3 Mboat2 Mboat7 Mbp Mbtd1 Mbtps1 Mbtps2 Mc1r Mc3r Mc5r Mcam Mcc Mccc1
Mcee Mcf2 Mcf2l Mcfd2 Mchr1 Mcl1 Mcm10 Mcm2 Mcm3 Mcm3ap Mcm4 Mcm6 Mcm7 Mcm8 Mcm9 Mcmbp Mcmdc2 Mcoln1 Mcoln2 Mcoln3 Mcph1 Mcrs1 Mctp2 Mcts1 Mcts2
Mcu Mdfic Mdga1 Mdga2 Mdh1 Mdh2 Mdk Mdm2 Mdm4 Mdn1 Mdp1 Me1 Me2 Mea1 Meaf6 Meak7 Mecom Mecp2 Mecr Med1 Med10 Med12 Med12l Med13 Med13l
Med14 Med15 Med16 Med17 Med18 Med19 Med20 Med21 Med22 Med24 Med25 Med26 Med27 Med28 Med29 Med31 Med4 Med6 Med7 Med8 Med9 Medag Mef2a Mef2c Mef2d
Megf10 Megf11 Megf6 Megf8 Megf9 Mei1 Meig1 Meioc Meiosin Meis1 Meis2 Meis3 Melk Meltf Memo1 Men1 Meox2 Mepce Mepe Mertk Mesd Mest Met Metap1 Metap1d
Metap2 Metrn Metrnl Mettl1 Mettl13 Mettl14 Mettl15 Mettl16 Mettl17 Mettl18 Mettl2 Mettl21c Mettl22 Mettl23 Mettl25 Mettl25b Mettl26 Mettl27 Mettl28 Mettl3 Mettl4 Mettl6 Mettl8 Mettl9 Mex3a
Mex3b Mex3c Mex3d Mfap1a Mfap1b Mfap2 Mfap3l Mfap4 Mfap5 Mff Mfge8 Mfhas1 Mfn1 Mfng Mfrp Mfsd1 Mfsd11 Mfsd12 Mfsd2a Mfsd2b Mga Mgarp Mgat1 Mgat2 Mgat3
Mgat4a Mgat4b Mgat4e Mgat5 Mgat5b Mgll Mgme1 Mgmt Mgst1 Mgst2 Mgst3 Mia2 Mia3 Mib1 Mib2 Mical1 Mical2 Mical3 Micall1 Micall2 Micos10 Micos13 Micu1 Mid1 Mid1ip1
Mideas Midn Mief1 Mief2 Mien1 Mier1 Mier2 Mier3 Mif Mif4gd Miga1 Miga2 Miip Milr1 Mims1 Mims2 Mindy1 Mindy2 Mindy3 Mindy4 Minpp1 Miox Mip Mipep Mipol1
